Gene list: PMC11625982-AJH-100-10-s001.pdf-77-GLI2_GLI2
Species: Homo sapiens
Database: Harmonizome dataset Rummagene Transcription Factor Associations 2026
Study: PMC11625982
Set type: transcription factor
Association: gene-transcription factor associations from automated text-mining of biomedical literature
Measurement: association by text-mining

Genes (78):
AACS ABCA12 ACADM ADGRV1 AQR ARID1A ATAD2B B4GALNT3 BMPR2 BSN CAD CD58 CDADC1 CFAP52 COL6A2 COPZ2 CSMD3 CXCR4 CYLC1 CYP3A5 DNAH9 EBF1 ELN ETV6 FAS
FLG2 FUT5 GOLGA5 H2BC12 HMCN2 ID3 IRF4 KLHL6 LAMA2 LPAR6 LTA4H MARCHF11 MKI67 MN1 MOGS MPHOSPH9 NEXMIF NHS NKX6-3 OR4K17 OSBPL10 P2RX2 PDAP1 PDE4B PDX1
PLCG1 PRKD1 PRRT2 RAB40B RPS6KA6 RPS7 SAMD14 SFTPD STK17B STRN3 SYNPO SYT11 TACR3 THSD7B TIPARP TMC6 TOP6BL TPO TPP1 TRMT10B TSC2 VAX1 VSTM1 ZNF254 ZNF549
ZNF697 ZNF8 ZNF91
